# abnormal amino acid level

Organism: Mus musculus (genes given as human orthologs)
Source: Harmonizome dataset MPO Gene-Phenotype Associations
Set type: phenotype
Association: gene-phenotype associations from phenotyping studies of knockout mice
Measurement: association by various assays depending on phenotype

any anomaly in the amount of a carboxylic acid containing one or more amino groups (-NH2) and a carboxyl (-COOH) group (Mammalian Phenotype Ontology, MP_0005332)

Genes (205):
SHMT1, GJB6, CD2AP, PARP1, OAT, WTAP, LGMN, DAO, SLC7A11, PKD1, SPP1, SLC1A1, SLC4A5, SLC12A1, MTR, APOE, C1GALT1, SLC2A9, XDH, ACADS, PPP3CA, PRKCZ, KLF15, MYO7A, ALDH5A1,
LOC102724788, SLC5A2, SYK, CYS1, SLC23A1, ABCC6, PPM1K, TDO2, PDK4, ACADM, CACNA1A, UPK3A, NEK8, COL4A5, DNASE1, NFE2L2, AKR1A1, GNMT, NDUFS4, ARG2, DDAH1, XBP1, ARHGDIA, AKR1B1, AQP11,
SLC6A8, SLC34A2, GAMT, IL1R1, SLC3A1, SMAD3, PCBD1, EIF2AK4, SLC7A7, PEMT, LGR4, MARCHF9, HPD, SLC6A13, PRMT1, HNF1A, MPV17, ADCY6, BCKDK, MEP1B, USP38, IL10, BDKRB2, AGXT2, GPR22,
AGT, LMNB2, SLC25A13, SLC47A1, CCR2, CLTRN, LPAR1, MOCS1, SLC52A2, MAFB, GCNT2, LIAS, BSND, COL4A3, FOLR1, SLC22A5, SRR, UOX, SLC6A18, TFAP2B, JAK1, GPR107, LDLR, ACE, SPR,
PAH, DBT, GGT1, CAV1, RRM2B, BHMT, MYO10, BCL2, GCLM, HADHA, HRAS, SLC6A19, SLC25A4, MTHFR, ADORA3, SLC22A4, BCAT2, NAGS, ADORA1, AGTR1, OTC, VIM, RGN, SLC46A1, UPK2,
ACADL, NOS2, ASL, CISD2, ATG5, MAT1A, FAH, PTS, MMUT, CBX6, VEGFA, CYBB, SCTR, ERCC2, CXCR3, GATM, WDR83, PTGS2, SLC7A10, PIK3C2A, LAMP2, SELENOK, HSD11B2, AR, GFUS,
CEBPA, REN, MTRR, CD44, SLC7A9, ATG7, DDO, CDO1, RNASE10, SLC14A1, CLCN5, NPHS2, RRAGA, USP21, ARG1, STAT6, SETMAR, DCTN1, CBS, COL18A1, SLC6A6, MTHFD1, ITGA1, SLC38A10, PHYKPL,
PTGIS, UNC93B1, ACADVL, ATP8A2, CD320, GLIS2, QTRT1, COL4A4, TNFRSF1B, GAD2, APRT, MEP1A, HAL, RNF10, TGFB1, UMOD, IKZF3, EGFR, CCNI, LARGE1, PCK1, HGD, AGA, GCDH, CTNS,
ASS1, CRH, SLC16A10, CTH, PANK1

Link: http://www.informatics.jax.org/searches/Phat.cgi?id=MP:0005332
